monocarboxylic acid biosynthetic process
Aspergillus nidulans FGSC A4, Gene Ontology annotations

The chemical reactions and pathways resulting in the formation of monocarboxylic acids, any organic acid containing one carboxyl (-COOH) group.

Identifier: GO:0072330
Synonyms: monocarboxylic acid anabolism; monocarboxylic acid biosynthesis; monocarboxylic acid formation; monocarboxylic acid synthesis
Parent terms: is a monocarboxylic acid metabolic process; is a carboxylic acid biosynthetic process
Child terms with annotated genes: fatty acid biosynthetic process (72); 4-aminobenzoate biosynthetic process (1); biotin biosynthetic process (4); pantothenate biosynthetic process (4); acetate biosynthetic process (2); kynurenic acid biosynthetic process (1); penicillin biosynthetic process (15); 3,4-dihydroxybenzoate biosynthetic process (2); o-orsellinic acid biosynthetic process (3)
Aspect: biological process
Evidence codes: IEA electronic annotation

Genes annotated directly (1):
- panB: involved in, IEA

Further genes annotated to more specific terms (100):
aptA, ANIA_03034, orsA, ANIA_10430, acvA, ANIA_07903, ANIA_09407, stcA, ANIA_06450, ANIA_06643, ANIA_10586, ANIA_06645, ANIA_10215, afoG, ANIA_07880, ANIA_09005, ANIA_07838, ANIA_02035, ANIA_09245, qutB, palF, ANIA_01886, ANIA_05373, apdA, aldA,
ANIA_06731, ANIA_06555, ipnA, pkiC, ANIA_01822, ANIA_04135, ANIA_10690, ANIA_00205, ausA, ANIA_10005, ANIA_10122, fadA, ANIA_06918, ANIA_01202, ANIA_02436, afoE, ANIA_02389, bioDA, fphA, ANIA_08117, pabaA, AN5861, ANIA_03386, ANIA_03273, ANIA_06126,
micA, ANIA_09408, mdpG, fma-PKS, palA, ANIA_07489, ANIA_09401, qutE, ANIA_08910, palB, penDE, ANIA_04245, ANIA_06431, ANIA_06775, ANIA_05000, easB, ANIA_05616, ANIA_00981, ANIA_10308, ANIA_07204, isa1, ANIA_10169, ANIA_07856, ANIA_03612, palC,
ANIA_07855, ANIA_07873, ANIA_10933, ANIA_01968, ANIA_00523, ANIA_08620, ANIA_07071, ANIA_03230, mpkB, wA, ANIA_04294, ANIA_06448, ANIA_04186, ANIA_06435, ANIA_02032, alcS, stcK, ANIA_01037, ANIA_06791, sdgA, pkiB, acpA, ANIA_11191, stcJ, pkcA
